Organism: Caenorhabditis elegans
Source: TFLink, small-scale evidence

Targets (1):
- ric-4 (Synaptosomal-associated protein): inferred by curator [ORegAnno]; PMID 14529613, 26578589

Transcription factor: mec-3 (Mechanosensory protein 3)
